Beta-catenin (CTNNB1)
Therapeutic Target Database, successful target

Gene: CTNNB1
Synonyms: Wnt/beta-catenin signaling pathway; PRO2286; OK/SW-cl.35; Catenin beta-1; CTNNB
Class: Beta-catenin
Function: In the absence of Wnt, forms a complex with AXIN1, AXIN2, APC, CSNK1A1 and GSK3B that promotes phosphorylation on N-terminal Ser and Thr residues and ubiquitination of CTNNB1 via BTRC and its subsequent degradation by the proteasome. In the presence of Wnt ligand, CTNNB1 is not ubiquitinated and accumulates in the nucleus, where it acts as a coactivator for transcription factors of the TCF/LEF family, leading to activate Wnt responsive genes. Involved in the regulation of cell adhesion, as component of an E-cadherin:catenin adhesion complex. Acts as a negative regulator of centrosome cohesion. Involved in the CDK2/PTPN6/CTNNB1/CEACAM1 pathway of insulin internalization. Blocks anoikis of malignant kidney and intestinal epithelial cells and promotes their anchorage-independent growth by down-regulating DAPK2. Disrupts PML function and PML-NB formation by inhibiting RANBP2-mediated sumoylation of PML. Promotes neurogenesis by maintaining sympathetic neuroblasts within the cell cycle. Key downstream component of the canonical Wnt signaling pathway.

Drugs by highest clinical status
Approved: Recombinant human endostatin (modulator)
Phase 1/2: CEQ-508; C 82 (inhibitor)
Phase 1: Tegavivint
